Organism: Mus musculus
Source: miEAA, GO Annotations indirect mature

microRNAs (2):
mmu-miR-30e-5p, mmu-miR-149-5p

microRNA set: nephric duct elongation (GO:0035849)
